Therapeutic Target Database, literature-reported target

Drugs by highest clinical status
Preclinical: MUT-056399 (modulator)

Function: Catalyzes the reduction of a carbon-carbon double bond in an enoyl moiety that is covalently linked to an acyl carrier protein (ACP). Involved in the elongation cycle of fatty acid which are used in the lipid metabolism and in the biotin biosynthesis.
Class: Short-chain dehydrogenases reductase
Synonyms: Enoyl[acylcarrierprotein] reductase [NADH] FabI; ENR of Mycobacterium tuberculosis
Gene: Bact fabI
Target: Bacterial NADH-dependent enoyl-ACP reductase (Bact fabI)
